GO term: 1,4-alpha-oligoglucan phosphorylase activity
Species: Xenopus tropicalis
Database: Gene Ontology annotations
Description: Catalysis of the reaction: 1,4-alpha-D-glucosyl(n) + phosphate = 1,4-alpha-D-glucosyl(n-1) + alpha-D-glucose 1-phosphate.
Identifier: GO:0004645
Parent terms: is a hexosyltransferase activity
Child terms with annotated genes: glycogen phosphorylase activity (3)
Aspect: molecular function
Evidence codes: IEA electronic annotation

Genes annotated directly: enables, IEA (4):
pygb, pygl, pygm, tymp
